Relations of Homo sapiens TOR3A in curated interaction databases, through Pathway Commons

TOR3A interacts with ACRBP (BioGRID) [PMID 33961781]; ADAM33 (IntAct/BioGRID) [PMID 28514442, 33961781]; ADAMTS4 (BioGRID) [PMID 33961781]; ANGPT4 (BioGRID) [PMID 33961781]; ARSG (IntAct/BioGRID) [PMID 28514442, 33961781]; B3GNT2 (BioGRID) [PMID 26186194, 33961781]; CANX (IntAct/BioGRID) [PMID 28514442, 33961781]; CEACAM21 (BioGRID) [PMID 33961781]; CEACAM8 (BioGRID) [PMID 33961781]; CFC1 (BioGRID) [PMID 33961781]; CHST5 (BioGRID) [PMID 33961781]; CHST8 (IntAct/BioGRID) [PMID 26186194, 28514442, 33961781]; CKAP4 (BioGRID) [PMID 33961781]; CLEC12B (BioGRID) [PMID 33961781]; CLGN (BioGRID) [PMID 33961781]; CMA1 (BioGRID) [PMID 33961781]; CRELD2 (BioGRID) [PMID 33961781]; CRLF1 (BioGRID) [PMID 33961781]; DCAF15 (BioGRID) [PMID 31452512]; DNAJB9 (BioGRID) [PMID 33961781]; DNASE2B (IntAct/BioGRID) [PMID 26186194, 28514442, 33961781]; DPPA4 (BioGRID) [PMID 26687479]; E2F1 (BIND) [PMID 12808131]; ECEL1 (BioGRID) [PMID 33961781]; EDN3 (BioGRID) [PMID 33961781].
TOR3A interacts with ELSPBP1 (BioGRID) [PMID 33961781]; F9 (IntAct/BioGRID) [PMID 28514442, 33961781]; FAM20C (BioGRID) [PMID 32149426]; FGF4 (BioGRID) [PMID 33961781]; FOXS1 (IntAct/BioGRID) [PMID 25609649]; FUT3 (BioGRID) [PMID 33961781]; GET1 (BioGRID) [PMID 26186194]; GIP (BioGRID) [PMID 33961781]; GPIHBP1 (BioGRID) [PMID 33961781]; HNRNPH1 (BioGRID) [PMID 26760575]; HPN (BioGRID) [PMID 33961781]; HSCB (IntAct/BioGRID) [PMID 28380382]; HSPA5 (IntAct/BioGRID) [PMID 26186194, 28514442, 33961781]; IFNE (BioGRID) [PMID 33961781]; IGFL3 (BioGRID) [PMID 33961781]; IL5RA (BioGRID) [PMID 33961781]; KLK15 (BioGRID) [PMID 33961781]; KLKB1 (BioGRID) [PMID 33961781]; LEP (BioGRID) [PMID 33961781]; LGI1 (BioGRID) [PMID 33961781]; LIPG (BioGRID) [PMID 33961781]; LLCFC1 (BioGRID) [PMID 33961781]; LMF1 (BioGRID) [PMID 33961781]; LYPD4 (IntAct/BioGRID) [PMID 28514442, 33961781]; LYZL1 (BioGRID) [PMID 33961781].
TOR3A interacts with METRN (BioGRID) [PMID 33961781]; NANOG (BioGRID) [PMID 26687479]; NCR3 (BioGRID) [PMID 33961781]; NOG (BioGRID) [PMID 33961781]; OLFM4 (BioGRID) [PMID 26186194]; OMA1 (IntAct/BioGRID) [PMID 26186194, 28514442, 33961781]; P3H1 (BioGRID) [PMID 33961781]; PCGF1 (BioGRID) [PMID 26687479]; PI15 (BioGRID) [PMID 33961781]; POU5F1 (BioGRID) [PMID 26687479]; PPIC (BioGRID) [PMID 33961781]; PRG2 (IntAct/BioGRID) [PMID 26186194, 28514442, 33961781]; PRKN (BioGRID) [PMID 35256949]; PRSS50 (BioGRID) [PMID 26186194, 33961781]; RMDN3 (BioGRID) [PMID 33961781]; SCGB2A1 (BioGRID) [PMID 33961781]; SDF2L1 (BioGRID) [PMID 33961781]; ST14 (BioGRID) [PMID 33961781]; SUSD4 (IntAct/BioGRID) [PMID 26186194, 28514442, 33961781]; TAF1 (BIND) [PMID 12808131]; TAFAZZIN (IntAct/BioGRID) [PMID 26186194, 28514442, 33961781]; TGOLN2 (BioGRID) [PMID 35696571]; TIMP3 (BioGRID) [PMID 33961781]; TLCD3A (BioGRID) [PMID 33961781]; TM2D3 (BioGRID) [PMID 33961781].
TOR3A interacts with TMEM106B (BioGRID) [PMID 33545068]; TMEM106C (BioGRID) [PMID 33961781]; TMEM43 (BioGRID) [PMID 26186194, 33961781]; TMEM87A (BioGRID) [PMID 33961781]; TMPRSS13 (BioGRID) [PMID 33961781]; TMPRSS3 (IntAct/BioGRID) [PMID 28514442, 33961781]; TMPRSS5 (BioGRID) [PMID 26186194]; TOR1A (BioGRID) [PMID 19651773]; TOR1AIP1 (IntAct/DIP) [PMID 20457914]; TOR1AIP2 (IntAct) [PMID 23569223]; TRIM67 (BioGRID) [PMID 36215168]; WNT16 (IntAct/BioGRID) [PMID 28514442, 33961781].